# developmental and epileptic encephalopathy 3

Organism: Rattus norvegicus
Source: Rat Genome Database disease ontology annotations
Evidence codes: ISO sequence orthology

A developmental and epileptic encephalopathy characterized by onset in the first months of life of erratic, typically myoclonic, refractory seizures that has material basis in homozygous or compound heterozygous mutation in the SLC25A22 gene on chromosome 11p15.

Genes annotated directly (1):
- Slc25a22 (solute carrier family 25 member 22): ISO from CTD; ISO from OMIM; ISO from ClinVar PMID:15592994

Identifier: DOID:0080440
Synonyms: DEE3; early infantile epileptic encephalopathy 3; EIEE3; neonatal myoclonic epilepsy with suppression-burst pattern; SLC25A22-RELATED DISORDER
Parent terms: is a early infantile epileptic encephalopathy; is a autosomal recessive disease; is a developmental and epileptic encephalopathy; is a early myoclonic encephalopathy
